Set: MPT_TUMOR_REGRESSION
Species: Mus musculus
Database: MSigDB 2026.2.Mm, tumour phenotype ontology
Description: a decrease in tumor size from a formerly larger state and/or a decrease in the extent of tumors in the body
Exact source: MP:0010537

Members (5):
Tnfrsf1a, Cav2, Stat1, Id1, Itgb3bp
